SLC12A1 (Homo sapiens): relations recorded in curated interaction databases

SLC12A1 interacts with ATP1A1 (BioGRID) [PMID 10903893]; OXSR1 (IntAct/BioGRID/HPRD) [PMID 12386165, 35044719]; STK39 (HPRD) [PMID 12386165]; USP40 (BioGRID) [PMID 35605301].